Organism: Homo sapiens
Source: Harmonizome dataset GO Molecular Function Annotations 2015
Set type: molecular function

Genes (25):
CCN1, CCN2, IGF1R, IGFBPL1, ITGAV, INSR, CCN5, IGFBP6, HTRA1, IGFBP4, IGFBP7, IGFBP5, HTRA4, IGFBP3, KAZALD1, CCN3, CRIM1, IGFALS, CCN4, HTRA3, IGFBP1, IGFBP2, IGF2R, CCN6, ESM1

Set: insulin-like growth factor binding
Interacting selectively and non-covalently with an insulin-like growth factor, any member of a group of polypeptides that are structurally homologous to insulin and share many of its biological activities, but are immunologically distinct from it. (Gene Ontology, GO_0005520)
Link: http://amigo.geneontology.org/amigo/term/GO:0005520
